SB-739452
Homo sapiens, Probes & Drugs

Targets (5):
- GSK3B (glycogen synthase kinase 3 beta): biochemical pActivity 8.15
- ADK (adenosine kinase): inhibitor; biochemical pActivity 5.76
- ADORA2A (adenosine A2a receptor): cellular pActivity 6.25
- ADORA1 (adenosine A1 receptor): cellular pActivity 5.67
- GSK3A (glycogen synthase kinase 3 alpha): biochemical pActivity 8.15
